glutamate 5-kinase activity
Saccharomyces cerevisiae S288C, Gene Ontology annotations

Catalysis of the reaction: L-glutamate + ATP = L-glutamyl 5-phosphate + ADP + H+.

Identifier: GO:0004349
Parent terms: is a phosphotransferase activity, carboxyl group as acceptor; is a amino acid kinase activity
Aspect: molecular function
Evidence codes: IBA biological aspect of ancestor; IDA direct assay; IEA electronic annotation; IMP mutant phenotype; RCA reviewed computational analysis

Genes annotated directly (2):
- PRO1 (glutamate 5-kinase): enables, IDA PMID:12513997; IMP PMID:2824433; IEA; IBA; 1 more
- YHR033W (putative glutamate 5-kinase): enables, IEA; IBA
